phospholipase A1 activity (GO:0008970)
Homo sapiens, miEAA, GO Annotations indirect mature

microRNAs (276):
hsa-let-7b-5p, hsa-miR-1-3p, hsa-miR-10a-5p, hsa-miR-10b-5p, hsa-miR-1180-5p, hsa-miR-1199-5p, hsa-miR-1207-3p, hsa-miR-1224-3p, hsa-miR-1225-3p, hsa-miR-1228-3p, hsa-miR-1233-3p, hsa-miR-1234-3p, hsa-miR-1236-3p, hsa-miR-124-3p, hsa-miR-1247-3p, hsa-miR-1248, hsa-miR-125a-3p, hsa-miR-125a-5p, hsa-miR-125b-5p, hsa-miR-1267, hsa-miR-128-3p, hsa-miR-1288-5p, hsa-miR-129-5p, hsa-miR-1303, hsa-miR-1304-3p,
hsa-miR-1305, hsa-miR-132-3p, hsa-miR-138-5p, hsa-miR-147a, hsa-miR-148b-3p, hsa-miR-150-5p, hsa-miR-154-5p, hsa-miR-155-5p, hsa-miR-181a-5p, hsa-miR-1827, hsa-miR-186-3p, hsa-miR-186-5p, hsa-miR-1910-3p, hsa-miR-1915-3p, hsa-miR-194-3p, hsa-miR-197-3p, hsa-miR-204-5p, hsa-miR-211-5p, hsa-miR-2116-3p, hsa-miR-214-5p, hsa-miR-216a-5p, hsa-miR-216b-3p, hsa-miR-216b-5p, hsa-miR-219a-5p, hsa-miR-219b-3p,
hsa-miR-221-3p, hsa-miR-223-5p, hsa-miR-2355-3p, hsa-miR-24-3p, hsa-miR-2467-3p, hsa-miR-25-5p, hsa-miR-2909, hsa-miR-29a-3p, hsa-miR-302f, hsa-miR-30a-3p, hsa-miR-30d-3p, hsa-miR-30e-3p, hsa-miR-31-5p, hsa-miR-3123, hsa-miR-3130-3p, hsa-miR-3131, hsa-miR-3160-5p, hsa-miR-3166, hsa-miR-3176, hsa-miR-3187-3p, hsa-miR-3190-5p, hsa-miR-326, hsa-miR-331-3p, hsa-miR-335-3p, hsa-miR-335-5p,
hsa-miR-338-3p, hsa-miR-342-3p, hsa-miR-345-5p, hsa-miR-34b-3p, hsa-miR-3606-3p, hsa-miR-3612, hsa-miR-3613-3p, hsa-miR-3614-5p, hsa-miR-3652, hsa-miR-3663-5p, hsa-miR-3664-3p, hsa-miR-3664-5p, hsa-miR-3667-3p, hsa-miR-367-5p, hsa-miR-3672, hsa-miR-3675-3p, hsa-miR-371a-5p, hsa-miR-371b-5p, hsa-miR-372-5p, hsa-miR-373-5p, hsa-miR-377-5p, hsa-miR-378a-5p, hsa-miR-383-5p, hsa-miR-3909, hsa-miR-3919,
hsa-miR-3922-3p, hsa-miR-3926, hsa-miR-3929, hsa-miR-3934-5p, hsa-miR-411-5p, hsa-miR-4256, hsa-miR-4257, hsa-miR-4278, hsa-miR-4282, hsa-miR-4284, hsa-miR-4287, hsa-miR-4311, hsa-miR-4330, hsa-miR-4423-5p, hsa-miR-4430, hsa-miR-4433a-3p, hsa-miR-4435, hsa-miR-4436b-5p, hsa-miR-4446-5p, hsa-miR-4455, hsa-miR-4474-3p, hsa-miR-4478, hsa-miR-4495, hsa-miR-4514, hsa-miR-4524a-3p,
hsa-miR-4524b-3p, hsa-miR-455-3p, hsa-miR-4635, hsa-miR-4639-3p, hsa-miR-4640-5p, hsa-miR-4649-3p, hsa-miR-4659a-3p, hsa-miR-4659b-3p, hsa-miR-4661-5p, hsa-miR-4662a-5p, hsa-miR-4663, hsa-miR-4684-5p, hsa-miR-4685-3p, hsa-miR-4688, hsa-miR-4692, hsa-miR-4695-5p, hsa-miR-4699-5p, hsa-miR-4701-5p, hsa-miR-4704-3p, hsa-miR-4709-3p, hsa-miR-4722-5p, hsa-miR-4726-5p, hsa-miR-4750-3p, hsa-miR-4753-3p, hsa-miR-4755-5p,
hsa-miR-4762-3p, hsa-miR-4768-3p, hsa-miR-4768-5p, hsa-miR-4772-5p, hsa-miR-4780, hsa-miR-4782-3p, hsa-miR-4793-3p, hsa-miR-4797-5p, hsa-miR-485-5p, hsa-miR-5000-5p, hsa-miR-5006-3p, hsa-miR-5007-5p, hsa-miR-500a-3p, hsa-miR-5010-3p, hsa-miR-5088-3p, hsa-miR-5089-5p, hsa-miR-510-5p, hsa-miR-512-5p, hsa-miR-513a-3p, hsa-miR-513c-3p, hsa-miR-513c-5p, hsa-miR-514b-5p, hsa-miR-5197-3p, hsa-miR-539-5p, hsa-miR-544a,
hsa-miR-548a-3p, hsa-miR-548ar-3p, hsa-miR-548az-3p, hsa-miR-548c-3p, hsa-miR-548e-3p, hsa-miR-548f-3p, hsa-miR-548m, hsa-miR-548s, hsa-miR-548v, hsa-miR-5589-3p, hsa-miR-564, hsa-miR-5683, hsa-miR-5690, hsa-miR-5692a, hsa-miR-5694, hsa-miR-574-5p, hsa-miR-580-3p, hsa-miR-588, hsa-miR-589-3p, hsa-miR-603, hsa-miR-6085, hsa-miR-6086, hsa-miR-611, hsa-miR-6131, hsa-miR-616-5p,
hsa-miR-619-5p, hsa-miR-622, hsa-miR-623, hsa-miR-640, hsa-miR-6499-3p, hsa-miR-650, hsa-miR-6500-3p, hsa-miR-6501-5p, hsa-miR-6506-5p, hsa-miR-6507-5p, hsa-miR-6508-3p, hsa-miR-6509-3p, hsa-miR-651-5p, hsa-miR-6511a-5p, hsa-miR-6514-3p, hsa-miR-6515-3p, hsa-miR-6516-5p, hsa-miR-658, hsa-miR-663b, hsa-miR-665, hsa-miR-6729-3p, hsa-miR-6734-3p, hsa-miR-6738-3p, hsa-miR-6743-5p, hsa-miR-6749-3p,
hsa-miR-6751-3p, hsa-miR-676-3p, hsa-miR-6764-5p, hsa-miR-6766-3p, hsa-miR-6777-3p, hsa-miR-6778-3p, hsa-miR-6780b-3p, hsa-miR-6787-3p, hsa-miR-6789-5p, hsa-miR-6790-3p, hsa-miR-6794-3p, hsa-miR-6800-3p, hsa-miR-6804-3p, hsa-miR-6808-5p, hsa-miR-6809-3p, hsa-miR-6811-3p, hsa-miR-6813-5p, hsa-miR-6818-5p, hsa-miR-6821-3p, hsa-miR-6823-3p, hsa-miR-6823-5p, hsa-miR-6824-5p, hsa-miR-6832-3p, hsa-miR-6832-5p, hsa-miR-6833-3p,
hsa-miR-6840-3p, hsa-miR-6843-3p, hsa-miR-6844, hsa-miR-6848-3p, hsa-miR-6852-3p, hsa-miR-6864-3p, hsa-miR-6867-5p, hsa-miR-6884-5p, hsa-miR-6885-3p, hsa-miR-6893-5p, hsa-miR-7107-5p, hsa-miR-7113-5p, hsa-miR-7114-3p, hsa-miR-7160-5p, hsa-miR-744-3p, hsa-miR-764, hsa-miR-767-5p, hsa-miR-7977, hsa-miR-8055, hsa-miR-8083, hsa-miR-8485, hsa-miR-874-5p, hsa-miR-891a-3p, hsa-miR-92a-3p, hsa-miR-940,
hsa-miR-99b-5p
